endoplasmic reticulum tubular network membrane organization
Candida parapsilosis CDC317, Gene Ontology annotations

A process that is carried out at the cellular level which results in the assembly, arrangement of constituent parts, or disassembly of the endoplasmic reticulum (ER) tubular network membrane.

Identifier: GO:1990809
Parent terms: is a endoplasmic reticulum tubular network organization; is a endoplasmic reticulum membrane organization
Aspect: biological process
Evidence codes: IEA electronic annotation

Genes annotated directly (2):
- CPAR2_107070 (nucleoporin): acts upstream of or within, IEA
- CPAR2_805730 (uncharacterized protein): acts upstream of or within, IEA
